KRT8
Homo sapiens, miEAA, NPInter mature

microRNAs (11):
- hsa-miR-708-3p
- hsa-miR-765
- hsa-miR-2115-3p
- hsa-miR-3065-3p
- hsa-miR-635
- hsa-miR-675-3p
- hsa-miR-187-3p
- hsa-miR-541-3p
- hsa-miR-1286
- hsa-miR-1291
- hsa-miR-1226-3p
